microRNA set: GO0051387 negative regulation of nerve growth factor receptor signaling pathway
Species: Mus musculus
Database: miEAA, miRWalk GO mature

microRNAs (5):
mmu-miR-206-3p, mmu-miR-21a-5p, mmu-miR-29c-3p, mmu-miR-133a-3p, mmu-miR-758-3p
